# positive regulation of cyclic-nucleotide phosphodiesterase activity (GO:0051343)

Organism: Rattus norvegicus
Source: miEAA, GO Annotations indirect mature

microRNAs (3):
rno-let-7a-5p, rno-miR-1-3p, rno-miR-181d-3p
